Relations of Homo sapiens NDNF in curated interaction databases, through Pathway Commons

NDNF interacts with ANOS1 (BioGRID) [PMID 33961781]; C1QTNF7 (BioGRID) [PMID 33961781]; C1orf54 (BioGRID) [PMID 33961781]; CCL3 (BioGRID) [PMID 33961781]; CCL4 (BioGRID) [PMID 33961781]; CCL4L1 (BioGRID) [PMID 33961781]; CCL4L2 (BioGRID) [PMID 33961781]; EFHD1 (BioGRID) [PMID 33961781]; FADD (IntAct/BioGRID) [PMID 30561431]; KIF14 (BioGRID) [PMID 31586073]; KIF23 (BioGRID) [PMID 31586073]; MDM2 (BioGRID) [PMID 33961781]; NOTCH2 (BioGRID) [PMID 33961781]; PDGFRA (BioGRID) [PMID 33961781]; SSR3 (IntAct/BioGRID) [PMID 30021884]; TNIP1 (IntAct/BioGRID) [PMID 30561431]; TNIP2 (IntAct/BioGRID) [PMID 30561431].